microRNA set: mitotic DNA replication preinitiation complex assembly (GO:1902977)
Species: Homo sapiens
Database: miEAA, GO Annotations indirect mature

microRNAs (2):
hsa-miR-455-3p, hsa-miR-575
